# adenocarcinoma in situ

Organism: Homo sapiens
Source: Rat Genome Database disease ontology annotations
Evidence codes: IDA direct assay

An in situ carcinoma that derives from epithelial cells of glandular origin.

Genes annotated directly (1):
- FANCF (FA complementation group F): disease progression, IDA PMID:14647419

Identifier: DOID:4943
Synonyms: Intraepithelial Adenocarcinoma; intraepithelial adenocarcinomas; Preinvasive Adenocarcinoma; preinvasive adenocarcinomas
Parent terms: is a adenocarcinoma; is a in situ carcinoma; is a Morphological and Microscopic Findings
